normal vacuolar tyrosine level
Schizosaccharomyces pombe, PomBase single-locus phenotype annotations

A cell phenotype observed in the vegetative growth phase of the life cycle in which the amount of L-tyrosine measured in the vacuole is normal (i.e. indistinguishable from wild type).

Identifier: FYPO:0001632
Synonyms: normal level of tyrosine in vacuole; normal vacuolar L-tyrosine level; normal vacuolar tyrosine level during vegetative growth
Parent terms: is a normal level of substance in vacuole; is a normal cellular tyrosine level

Genes whose perturbation gives this phenotype (1):
- atg22 (vacuolar amino acid transmembrane transporter Atg22): atg22delta (deletion, Substance quantification) PMID:21307582
